KTN1-AS1 (KTN1 antisense RNA 1)
Homo sapiens, LncTarD

Positively regulated targets (2):
- ERBIN (erbb2 interacting protein): Hepatocellular carcinoma, ceRNA(miR-23c), cell proliferation(+);apoptosis process(-); PMID 30551364
- PDPK1 (3-phosphoinositide dependent protein kinase 1): Non-small cell lung cancer, ceRNA(miR-130a-5p), cell proliferation(+);cell growth(+);apoptosis process(-); PMID 32820252
